Organism: Drosophila melanogaster
Source: Alliance of Genome Resources disease annotations
Evidence codes: IEA electronic annotation

Associated genes (1):
- form3 (formin 3): implicated via orthology, IEA based on INF2 (Hsa)

Disease: focal segmental glomerulosclerosis 5
A focal segmental glomerulosclerosis that has material basis in an autosomal dominant mutation of the INF2 gene on chromosome 14q32.33.
Identifier: DOID:0111130
Synonyms: FSGS5
Parent terms: is a autosomal dominant disease; is a focal segmental glomerulosclerosis
